Organism: Homo sapiens
Source: ChEA3 tissue library, skin
Content: genes co-expressed with the factor in samples of this tissue

Co-expressed genes (300):
TRA2B DDX17 RP11-674I16.1 NBPF1 CDC42EP3P1 MSI2 RP11-212D19.5 ABI2 PABPC4L RP11-392O18.2 SLC25A39P1 DYRK1A CDKN1B PEAK1 SLC2A3P4 AVL9 USF1P1 BRD2 RP11-445J14.1 EPC1 RPS20P31 KMT2A RBM12B MCCD1 NUFIP2
METTL21A CHD6 RBM12 WASH5P RBM33 SFPQ CEP68 SMAD4 MAT2A TMPPE ZNF24 PCNX1 MT-ND5 ZNF207 DIS3 U2AF1 NFAT5 GTF2I TIGD1 DENND11 CAV3 RP11-239C9.1 TYRO3P RSRC2 AKAP13
CHD2 NR2C2 RP1-131F15.2 DIDO1 SMG1 ZNF776 RP11-635N19.2 MED13 MED13L RBM5 RP11-17E4.1 YBX1P4 ZBTB37 SECISBP2 LIMD1 NKTR MTCYBP3 SMAD2 ZNF445 EP300 HAPSTR1 POGZ FBXO30 AK3P5 SETDB1
PDHA1P1 JRK SAMD11P1 ZNF507 ORC6 MECP2 RP11-322D14.1 RP11-124L9.2 STARD9 SRCAP RIC1 MATR3 UBR5 ICE1 PDPR WDFY2 CLN5 AL136097.1 SLC25A2 PDSS1P1 PPP1R26P1 RALGAPB KDM3A MED28 PHF12
MARCKSL1P1 ARHGEF9 TUBB3P2 CFLAR AC096921.2 TRRAP ANKRD50 SRSF5 SCAF4 RP11-193I22.2 MYSM1 AKAP17BP RP11-823P9.3 MON2 NF1 SLFNL1 KIF1B RASEF APOL4 MAP3K12 RP11-393I2.2 ZFC3H1 SETD5 RP11-848G14.5 DMTF1
NCBP3 SLC22A20P RP11-39E3.4 TNKS HNRNPU UTRN B4GALNT2 FNBP4 NUTM2D RFX7 SON SEBOX VMP1 BPTF RP1-66H9.1 HNRNPRP1 TAOK1 SYNRG ZBED6 MESTP1 BTAF1 METTL21AP1 HERC1 PRP4K PLCG1
RP11-188C12.2 ADAM22 EPB41 SRRM2 NSD1 DNM1P51 SPDYE16 RP13-672B3.5 PARP15 DCAF8 WDFY3 KIAA1328 PBRM1 BNIP3P8 WDR26 USP24 ATXN7L3B DYRK2 CLASP2 WDR33 RP11-613F22.6 TOP2B YPEL4 SCAF8 FMNL3
CYP3A5 CNOT1 TANC2 MEGF11 PEX26 ANKRD17 NUP153 RP11-192H23.4 SDHCP3 DPY19L2P2 SF3B1 MAPKAPK5 ZBTB12BP CCDC125 LRCH3 FNTA NFE2L3 HELZ ZNF621 KAT6A CRIPTOP6 ZNF623 BRAF ZFAND5 IREB2
NDUFB5P2 SOD2P1 SMCHD1 BLTP1 PRMT1P1 CPSF6 SPRY4 BBS5 OR4F15 FUBP1 ZEB2 CHRNB2 KCNB1 HNRNPA1P49 KRT18P57 DPY19L3 RLIM FUS CTD-2522E6.4 PRELID1P3 ZNF84 KMT2C AFF4 WDR7 CREBZF
GJA1P1 RBM39 DDX6 RBBP6 ARL17A BIRC6 ASH1L ANKLE2 SFSWAP RBM15 RP11-253M7.3 SAMM50P1 NAIP ZNF562 ACIN1 DOCK10 CDK12 ZSCAN25 HECTD4 RP11-474L11.5 FRYL LRP6 GPATCH2L LCORL AC083855.5
WTIP RP11-829H16.5 TSPYL4 C15orf40 KRT8P29 KBTBD2 MTCO1P29 SP1 ZNF655 SP3 ARID1B WNK1 HUWE1 TNRC6A MTMR10 DENND3 MTCL2 CEP192 EWSR1 HERC2P9 TAS2R30 RP11-974F13.5 TUT4 TAS2R3 GOSR1
LRRC4 DICER1 PURB PAXBP1 ERVW-1 LPP LUC7L HLA-DQA1 ZNF532 KANSL1 MTND4P12 SETD2 NCOR1 ARHGEF12 BCOR NOTCH2 IVNS1ABP TMEM63A CYB5R4 QKI RP11-1J11.1 MBD5 SMG1P3 SOS1 TTC14

Transcription factor: ZKSCAN8 (zinc finger with KRAB and SCAN domains 8)
